Set: PMC7772531-mmc1.xlsx-DOWN LGG - UP GBM-Unnamed 6
Species: Homo sapiens
Database: Enrichr library Rummagene signatures
Study: PMC7772531
Set type: gene sets mined from supplementary tables of open-access papers
Resource: https://rummagene.com/

Labelled up (17):
- CD47 (CD47 molecule)
- COL1A1 (collagen type I alpha 1 chain)
- COL1A2 (collagen type I alpha 2 chain)
- COL4A6 (collagen type IV alpha 6 chain)
- COL6A1 (collagen type VI alpha 1 chain)
- COL6A2 (collagen type VI alpha 2 chain)
- COL6A3 (collagen type VI alpha 3 chain)
- FN1 (fibronectin 1)
- ITGA1 (integrin subunit alpha 1)
- ITGA10 (integrin subunit alpha 10)
- ITGA11 (integrin subunit alpha 11)
- ITGA2 (integrin subunit alpha 2)
- ITGA7 (integrin subunit alpha 7)
- LAMA4 (laminin subunit alpha 4)
- SDC4 (syndecan 4)
- THBS3 (thrombospondin 3)
- THBS4 (thrombospondin 4)
